GO term: propionate transmembrane transporter activity
Species: Gallus gallus
Database: Gene Ontology annotations
Description: Enables the transfer of propionate from one side of a membrane to the other. Propionate (or propanoate) is the organic acid CH3-CH2-COOH.
Identifier: GO:0015552
Parent terms: is a short-chain fatty acid transmembrane transporter activity
Aspect: molecular function
Evidence codes: IEA electronic annotation

Genes annotated directly (1):
- SLC5A8 (solute carrier family 5 member 8): enables, IEA
